BMP receptor complex
Drosophila melanogaster, Gene Ontology annotations

A protein complex that acts as a receptor for bone morphogenetic proteins (BMPs); a homo- or heterodimer of type I and/or type II BMP receptor subunits.

Identifier: GO:0070724
Synonyms: bone morphogenetic protein receptor complex
Parent terms: is a plasma membrane signaling receptor complex
Aspect: cellular component
Evidence codes: IBA biological aspect of ancestor; IPI physical interaction

Genes annotated directly (4):
- put (punt): part of, IPI with sax PMID:7697720
- sax (saxophone): part of, IPI with wit PMID:16098524; IPI with put PMID:7697720; IPI with UniProtKB:P50488 PMID:8044839; IBA
- tkv (thickveins): part of, IPI with wit PMID:16098524
- wit (wishful thinking): part of, IPI with sax PMID:16098524
